Gene set: beta Carotene
Species: Homo sapiens
Database: Harmonizome dataset CTD Gene-Chemical Interactions
Description: A cyclic carotene obtained by dimerisation of all-trans-retinol. A strongly-coloured red-orange pigment abundant in plants and fruit and the most active and important provitamin A carotenoid. (Chemical Entities of Biological Interest Ontology, CHEBI_17579)
Link: http://ctdbase.org/detail.go?type=chem&acc=D019207
Set type: chemical
Association: gene-chemical associations by manual literature curation
Measurement: association by literature curation

Genes (25):
- BAX (BCL2 associated X, apoptosis regulator)
- BCO1 (beta-carotene oxygenase 1)
- BCO2 (beta-carotene oxygenase 2)
- CASP3 (caspase 3)
- CAT (catalase)
- CXCL8 (C-X-C motif chemokine ligand 8)
- ESR1 (estrogen receptor 1)
- ESR2 (estrogen receptor 2)
- FOSL1 (FOS like 1, AP-1 transcription factor subunit)
- GJA1 (gap junction protein alpha 1)
- HPRT1 (hypoxanthine phosphoribosyltransferase 1)
- IL1B (interleukin 1 beta)
- JUN (Jun proto-oncogene, AP-1 transcription factor subunit)
- MAPK1 (mitogen-activated protein kinase 1)
- MAPK3 (mitogen-activated protein kinase 3)
- MBL2 (mannose binding lectin 2)
- MGMT (O-6-methylguanine-DNA methyltransferase)
- NR1I2 (nuclear receptor subfamily 1 group I member 2)
- PDGFRB (platelet derived growth factor receptor beta)
- PIK3R5 (phosphoinositide-3-kinase regulatory subunit 5)
- RBP4 (retinol binding protein 4)
- RXRA (retinoid X receptor alpha)
- SCARB1 (scavenger receptor class B member 1)
- SOD2 (superoxide dismutase 2)
- TNF (tumor necrosis factor)
